GO term: spermatogenesis
Species: Macaca mulatta
Database: Gene Ontology annotations
Description: The developmental process by which male germ line stem cells self renew or give rise to successive cell types resulting in the development of a spermatozoa.
Identifier: GO:0007283
Synonyms: generation of spermatozoa
Parent terms: is a developmental process involved in reproduction; is a male gamete generation
Child terms with annotated genes: spermatogonial cell division (2); male germ-line stem cell asymmetric division (2); spermatocyte division (1); spermatid differentiation (147); spermatid cytoplasm removal during spermiation of flagellated sperm (1)
Aspect: biological process
Evidence codes: IBA biological aspect of ancestor; IEA electronic annotation; ISS sequence or structural similarity; NAS non-traceable author statement

Genes annotated directly (4):
- DEFB118 (defensin beta 118): involved in, NAS PMID:11564719
- M1AP (meiosis 1 associated protein): involved in, IEA; IBA
- SPATA32 (spermatogenesis associated 32): involved in, IEA; IBA
- SPATA6 (spermatogenesis associated 6): involved in, IEA; IBA

Genes annotated directly: involved in, IBA; IEA (19):
RPL10L TDRKH TDRD7 PIWIL1 ASZ1 PMFBP1 TNP2 SPATA25 SPATA16 TSKS FKBP6 BRDT TXNDC8 PIWIL2 TDRP TDRD1 SHCBP1L C7H14orf39 STRA8

Genes annotated directly: involved in, IEA (103):
- CYLC1 (cylicin 1)
- TNP1 (transition protein 1)
- GJA1 (gap junction protein alpha 1)
- RSBN1 (round spermatid basic protein 1)
- ARRDC5 (arrestin domain containing 5)
- BAG6 (BAG cochaperone 6)
- METTL14 (methyltransferase 14, N6-adenosine-methyltransferase non-catalytic subunit)
- ZC3H14 (zinc finger CCCH-type containing 14)
- JAG2 (jagged canonical Notch ligand 2)
- SPAG17 (sperm associated antigen 17)
- CYLC2 (cylicin 2)
- SOHLH1 (spermatogenesis and oogenesis specific basic helix-loop-helix 1)
- RGS2 (regulator of G protein signaling 2)
- TMEM203 (transmembrane protein 203)
- HERC4 (HECT and RLD domain containing E3 ubiquitin protein ligase 4)
- KDM2B (lysine demethylase 2B)
- PROK2 (prokineticin 2)
- CABS1 (calcium binding protein, spermatid associated 1)
- HSF5 (heat shock transcription factor 5)
- CRTAP (cartilage associated protein)
- MOV10L1 (Mov10 like RNA helicase 1)
- FOXA3 (forkhead box A3)
- GK2 (glycerol kinase 2)
- CDYL (chromodomain Y like)
- CCIN (calicin)
- C2H3orf62 (chromosome 2 C3orf62 homolog)
- DZIP1 (DAZ interacting zinc finger protein 1)
- ZNF296 (zinc finger protein 296)
- STK33 (serine/threonine kinase 33)
- TBC1D21 (TBC1 domain family member 21)
- MNS1 (meiosis specific nuclear structural 1)
- KIT (KIT proto-oncogene, receptor tyrosine kinase)
- USP26 (ubiquitin specific peptidase 26)
- SNRPA1 (small nuclear ribonucleoprotein polypeptide A')
- TDRD9 (tudor domain containing 9)
- YY1 (YY1 transcription factor)
- TESMIN (testis expressed metallothionein like protein)
- TCFL5 (transcription factor like 5)
- HSF2BP (heat shock transcription factor 2 binding protein)
- SYCE3 (synaptonemal complex central element protein 3)
- F7GGJ1
- FOXJ3 (forkhead box J3)
- CCER1 (coiled-coil glutamate rich protein 1)
- REC114 (REC114 meiotic recombination protein)
- LOC106995435 (testis-specific chromodomain protein Y 2-like)
- XRN2 (5'-3' exoribonuclease 2)
- IFT27 (intraflagellar transport 27)
- TSSK3 (testis specific serine kinase 3)
- RBX1 (ring-box 1)
- HOATZ (HOATZ cilia and flagella associated protein)
- SOHLH2 (spermatogenesis and oogenesis specific basic helix-loop-helix 2)
- HORMAD1 (HORMA domain containing 1)
- IFT20 (intraflagellar transport 20)
- ZDHHC5 (zinc finger DHHC-type palmitoyltransferase 5)
- CLOCK (clock circadian regulator)
- SHISA6 (shisa family member 6)
- HERPUD2 (HERPUD family member 2)
- DHX36 (DEAH-box helicase 36)
- SPATA46 (spermatogenesis associated 46)
- CDK16 (cyclin dependent kinase 16)
- LRRC46 (leucine rich repeat containing 46)
- CDY (chromodomain protein, Y-linked)
- NPR2 (natriuretic peptide receptor 2)
- SPPL2C (signal peptide peptidase like 2C)
- FBXO47 (F-box protein 47)
- AKAP4 (A-kinase anchoring protein 4)
- CFAP54 (cilia and flagella associated protein 54)
- ALKBH5 (alkB homolog 5, RNA demethylase)
- LRRC8A (leucine rich repeat containing 8 VRAC subunit A)
- PUM1 (pumilio RNA binding family member 1)
- SUN5 (Sad1 and UNC84 domain containing 5)
- EFCAB9 (EF-hand calcium binding domain 9)
- MEIOC (meiosis specific with coiled-coil domain)
- CCDC34 (coiled-coil domain containing 34)
- IHO1 (interactor of HORMAD1 1)
- VDAC3 (voltage dependent anion channel 3)
- RACGAP1 (Rac GTPase activating protein 1)
- ADGB (androglobin)
- TRIP13 (thyroid hormone receptor interactor 13)
- PFN4 (profilin family member 4)
- SPO11 (SPO11 initiator of meiotic double strand breaks)
- KATNAL1 (katanin catalytic subunit A1 like 1)
- DRC7 (dynein regulatory complex subunit 7)
- MYCBP (MYC binding protein)
- TMEM119 (transmembrane protein 119)
- CFAP91 (cilia and flagella associated protein 91)
- SPAG4 (sperm associated antigen 4)
- CUL4A (cullin 4A)
- RBM46 (RNA binding motif protein 46)
- SSMEM1 (serine rich single-pass membrane protein 1)
- SLC19A2 (solute carrier family 19 member 2)
- TMPRSS12 (transmembrane serine protease 12)
- NLRP14 (NLR family pyrin domain containing 14)
- ING2 (inhibitor of growth family member 2)
- SPATA6L (spermatogenesis associated 6 like)
- MYCBPAP (MYCBP associated protein)
- CFAP65 (cilia and flagella associated protein 65)
- LGR4 (leucine rich repeat containing G protein-coupled receptor 4)
- MEA1 (male-enhanced antigen 1)
- PRM1 (protamine 1)
- PNLDC1 (PARN like ribonuclease domain containing exonuclease 1)
- TUBA8 (tubulin alpha 8)
- SLC25A31 (solute carrier family 25 member 31)

Genes annotated directly: involved in, IBA (29):
AR BTBD18 CATSPER1 CCDC28A CNBD2 F6TCP3 H1-6 IFT25 IFTAP LOC713144 LRGUK MAEL MEI4 NICOL1 NR0B1 PAFAH1B2 PAFAH1B3 PIWIL3 PIWIL4 PRSS21 SASS6 SPATC1L SPMAP2 SPMIP7 TDRD6
TEX19 TTLL3 TTLL8 ZGLP1

Genes annotated directly: involved in, ISS (4):
SOD1 TYRO3 SOX9 PRM2

Further genes annotated to more specific terms (115):
A0A5F7ZRD9, A0A5F8AN13, A0A5F8AV76, ABHD2, ACRBP, ACTL7A, ACTL9, ADAD2, ADGRG2, AGFG1, AGFG2, ARMC12, ARMC2, BBOF1, CABYR, CATSPER3, CATSPER4, CATSPERB, CATSPERE, CATSPERZ, CCDC136, CCDC146, CCDC159, CCDC181, CCDC42,
CCDC62, CCR6, CEP131, CEP57, CFAP157, CFAP20, CFAP206, CFAP43, CFAP44, CFAP47, CFAP58, CFAP61, CFAP97D1, CFTR, CHD5, CHN2, CIMAP1C, CIMAP1D, DDX25, DEFB1, DNAH1, DNAH3, DNAH7, DNALI1, DNHD1,
DRC9, DYDC1, ELSPBP1, EPC1, FAM9B, FAM9C, FNDC3A, FNDC8, FXR1, GALNTL5, GARIN1A, H2BC1, H3-4, IQCF1, IQCN, KAT5, LOC107000561, LOC699789, MEIG1, NECTIN2, NME5, PCSK4, PDCL2, PRKACA, PSME4,
PYGO1, RFX2, RHBDD1, ROPN1, ROPN1B, ROPN1L, RSPH1, RSPH6A, SEC23IP, SEMG2, SEPTIN12, SEPTIN14, SLC26A3, SLC9A8, SOX30, SPACA1, SPEF2, SPEM1, SPINK2, SYCP3, TDRD5, TMEM232, TOPAZ1, TPGS1, TSSK2,
TSSK4, TSSK6, TTC12, TTC21A, TTLL1, TTLL5, VPS13B, VPS54, YIF1B, YTHDC2, YTHDF2, ZMYND12, ZMYND15, ZPBP, ZPBP2
